Organism: Rattus norvegicus
Source: Gene Ontology annotations
Aspect: biological process
Evidence codes: IEA electronic annotation; ISO sequence orthology

Genes annotated directly (4):
- Pim1 (Pim-1 proto-oncogene, serine/threonine kinase): involved in, IEA; ISO
- Gprin3 (GPRIN family member 3): acts upstream of or within, ISO
- Vdr: involved in, ISO
- Ncoa3 (nuclear receptor coactivator 3): involved in, ISO

GO term: vitamin D receptor signaling pathway
A nuclear receptor-mediated signaling pathway initiated by vitamin D binding to an intracellular receptor of the nuclear receptor protein family, and ending with regulation of a downstream cellular process, e.g. transcription.
Identifier: GO:0070561
Synonyms: intracellular vitamin D receptor signaling pathway; nuclear receptor-mediated vitamin D signaling pathway; VDR signaling pathway; vitamin D receptor signalling pathway
Parent terms: is a hormone-mediated signaling pathway; is a nuclear receptor-mediated signaling pathway; part of cellular response to vitamin D
